Organism: Candida albicans SC5314
Source: Candida Genome Database phenotype annotations

Genes whose perturbation gives this phenotype (1):
- CAP1 (DNA-binding transcription factor): null, homozygous diploid, classical genetics, apoptotic response to Baicalein (BE) is more severe than in wild type PMID:19734718

Phenotype: apoptosis: abnormal
An energy-dependent, programmed form of cell death that is characterized by phenotypic markers such as increased levels of reactive oxygen species (often detected via DHE staining), externalization of phosphatidylserine (measured by annexin V staining), and DNA fragmentation (detected using the TUNEL assay). Other processes observed during apoptosis include chromosome condensation and breakdown of mitochondria, including loss of membrane potential and release of cytochrome c. Cells undergoing apoptosis do not lose plasma membrane integrity (measured by propidium iodide staining) until late in the process.
